# Erythematous plaque

Organism: Homo sapiens
Source: Human Phenotype Ontology gene annotations

A plaque (a solid, raised, plateau-like (flat-topped) lesion greater than 1 cm in diameter) with a red or reddish color often associated with inflammation or irritation.

Genes with this phenotype in their diseases (19):
- AP1S3 (adaptor related protein complex 1 subunit sigma 3): Generalized pustular psoriasis (ORPHA:247353, obligate)
- C1R (complement C1r): Periodontal Ehlers-Danlos syndrome (ORPHA:75392, very frequent)
- C1S (complement C1s): Periodontal Ehlers-Danlos syndrome (ORPHA:75392, very frequent)
- CARD14 (caspase recruitment domain family member 14): familial pityriasis rubra pilaris (OMIM:173200)
- COL2A1 (collagen type II alpha 1 chain): Kniest dysplasia (ORPHA:485, occasional)
- COL7A1 (collagen type VII alpha 1 chain): Localized dystrophic epidermolysis bullosa, acral form (ORPHA:158673, frequent)
- EBP (EBP cholestenol delta-isomerase): X-linked dominant chondrodysplasia punctata (ORPHA:35173, frequent)
- GNA14 (G protein subunit alpha 14): Kaposiform hemangioendothelioma (ORPHA:2122, frequent)
- HAVCR2 (hepatitis A virus cellular receptor 2): Subcutaneous panniculitis-like T-cell lymphoma (ORPHA:86884, frequent)
- IL36RN (interleukin 36 receptor antagonist): Generalized pustular psoriasis (ORPHA:247353, obligate)
- KRT10 (keratin 10): ichthyosis, annular epidermolytic 1 (OMIM:607602, 1/2)
- LDHA (lactate dehydrogenase A): Glycogen storage disease due to lactate dehydrogenase M-subunit deficiency (ORPHA:284426, frequent)
- MEFV (MEFV innate immunity regulator, pyrin): Sweet syndrome (ORPHA:3243, very frequent)
- MPDU1 (mannose-P-dolichol utilization defect 1): MPDU1-CDG (ORPHA:79323, occasional)
- PTPN6 (protein tyrosine phosphatase non-receptor type 6): Sweet syndrome (ORPHA:3243, very frequent)
- RASA1 (RAS p21 protein activator 1): Parkes Weber syndrome (ORPHA:90307, frequent)
- SDHD (succinate dehydrogenase complex subunit D): Carcinoid syndrome (ORPHA:100093, frequent)
- SPINK5 (serine peptidase inhibitor Kazal type 5): Netherton syndrome (OMIM:256500, 20/20)
- TRPM4 (transient receptor potential cation channel subfamily M member 4): erythrokeratodermia variabilis et progressiva 6 (OMIM:618531, 18/18)

Identifier: HP:0025474
Parent terms: is a Skin plaque
